Compound: 5H-quinolino[8,7-c][1,2]benzothiazine 6,6-dioxide
Species: Homo sapiens
Database: DSigDB
Evidence: PubChem bioassay activity

Targets (50):
- APLNR (apelin receptor)
- APOBEC3G (apolipoprotein B mRNA editing enzyme catalytic subunit 3G): Potency 7.0795 uM; Average IC50 100.0 uM
- APP (amyloid beta precursor protein)
- ARNT (aryl hydrocarbon receptor nuclear translocator)
- BAZ2B (bromodomain adjacent to zinc finger domain 2B): Potency 6.3096 uM
- CCR6 (C-C motif chemokine receptor 6)
- CFTR (CF transmembrane conductance regulator)
- CHRM4 (cholinergic receptor muscarinic 4)
- CHRM5 (cholinergic receptor muscarinic 5)
- CXCR6 (C-X-C motif chemokine receptor 6)
- CYP2C9 (cytochrome P450 family 2 subfamily C member 9)
- DRD3 (dopamine receptor D3)
- GSTO1 (glutathione S-transferase omega 1)
- HSP90AA1 (heat shock protein 90 alpha family class A member 1): AC50_uM 0.195 uM
- HTR1A (5-hydroxytryptamine receptor 1A)
- IDH1 (isocitrate dehydrogenase (NADP(+)) 1): Potency 0.5623 uM
- IL1B (interleukin 1 beta)
- ITGA4 (integrin subunit alpha 4)
- KCNQ1 (potassium voltage-gated channel subfamily Q member 1)
- L3MBTL1 (L3MBTL histone methyl-lysine binding protein 1): Potency 2.9935 uM; Potency 11.2202 uM
- MDM2 (MDM2 proto-oncogene)
- MDM4 (MDM4 regulator of p53)
- MITF (melanocyte inducing transcription factor)
- MMP14 (matrix metallopeptidase 14): EC50 24.6 uM
- MPI (mannose phosphate isomerase)
- NAE1 (NEDD8 activating enzyme E1 subunit 1)
- NFE2L2 (NFE2 like bZIP transcription factor 2): Potency 7.0795 uM
- NFKBIA (NFKB inhibitor alpha)
- NLRP3 (NLR family pyrin domain containing 3)
- NOD1 (nucleotide binding oligomerization domain containing 1)
- NOD2 (nucleotide binding oligomerization domain containing 2)
- NPSR1 (neuropeptide S receptor 1): Potency 3.1623 uM; Potency 4.4668 uM
- NR2E3 (nuclear receptor subfamily 2 group E member 3)
- NR5A1 (nuclear receptor subfamily 5 group A member 1)
- OPRK1 (opioid receptor kappa 1): IC50 1.3 uM
- PLA2G7 (phospholipase A2 group VII)
- RBBP8 (RB binding protein 8, endonuclease)
- RELA (RELA proto-oncogene, NF-kB subunit)
- RIPK2 (receptor interacting serine/threonine kinase 2)
- S1PR1 (sphingosine-1-phosphate receptor 1)
- S1PR4 (sphingosine-1-phosphate receptor 4)
- SIX1 (SIX homeobox 1)
- SLC12A5 (solute carrier family 12 member 5)
- SMAD3 (SMAD family member 3): Potency 1.2589 uM
- TACC3 (transforming acidic coiled-coil containing protein 3)
- TDP1 (tyrosyl-DNA phosphodiesterase 1): Potency 1.1582 uM; Potency 1.4581 uM
- TLR9 (toll like receptor 9)
- TNF (tumor necrosis factor)
- UBE2M (ubiquitin conjugating enzyme E2 M)
- VCP (valosin containing protein)
